Delta24(24-1) sterol reductase activity
Rattus norvegicus, Gene Ontology annotations

Catalysis of the reaction: ergosterol + NADP+ = ergosta-5,7,22,24(24(1))-tetraen-3beta-ol + H+ + NADPH.

Identifier: GO:0000246
Synonyms: D24(24-1)-sterol reductase activity; sterol delta-24(28) methylene reductase activity; sterol delta-24(28) reductase activity
Parent terms: is a oxidoreductase activity, acting on the CH-CH group of donors, NAD or NADP as acceptor
Aspect: molecular function
Evidence codes: IBA biological aspect of ancestor; IEA electronic annotation; ISO sequence orthology

Genes annotated directly (1):
- Dhcr24 (24-dehydrocholesterol reductase): enables, IBA; IEA; ISO
